GO term: establishment or maintenance of microtubule cytoskeleton polarity
Species: Saccharomyces cerevisiae S288C
Database: Gene Ontology annotations
Description: Any cellular process that results in the specification, formation or maintenance of polarized microtubule-based cytoskeletal structures.
Identifier: GO:0030951
Parent terms: is a microtubule cytoskeleton organization; is a establishment or maintenance of cytoskeleton polarity
Aspect: biological process
Evidence codes: IBA biological aspect of ancestor; IEA electronic annotation

Genes annotated directly (1):
- STU2 (Stu2p): involved in, IEA; IBA
